Kassina senegalensis: curated Gene Ontology annotations
Source: UniProt-GOA
Evidence codes: EXP inferred from experiment

extracellular region (cellular component, GO:0005576)
- E6ZBE2 (Kassorin-S): located in, EXP PMID:21040978
- L0P323 (Senegalin): located in, EXP PMID:23430307
